PPP1R12C
Homo sapiens, Harmonizome dataset Pathway Commons Protein-Protein Interactions

protein phosphatase 1, regulatory subunit 12C. The gene encodes a subunit of myosin phosphatase. The encoded protein regulates the catalytic activity of protein phosphatase 1 delta and assembly of the actin cytoskeleton. Alternatively spliced transcript variants encoding multiple isoforms have been observed for this gene. [provided by RefSeq, Oct 2012] (NCBI Entrez Gene Database, 54776)

Link: http://www.ncbi.nlm.nih.gov/gene/54776
Set type: interacting protein
Association: protein-protein associations from low-throughput or high-throughput protein-protein interaction data
Measurement: association by data aggregation

Genes (22):
ATXN7, CACNA1A, CDC42BPA, CDK1, CDK2, IL16, MPRIP, MYL2, NUAK1, PAFAH1B2, PPP1CB, PPP1R10, PPP1R12A, PPP1R12B, PPP1R2, PPP1R7, PPP1R8, PRKAA2, SH2D4A, SMAD3, TNKS2, YLPM1
